NCI-H322
Homo sapiens, Enrichr library DepMap WG CRISPR Screens Broad CellLines 2019

Set type: genes whose CRISPR knockout reduces the fitness of a cancer cell line
Resource: https://depmap.org/

Genes (309):
ABT1, ACD, ACSL3, ADAR, ADAT3, ADNP, ADSS2, AHCYL1, ALAD, ALG8, AMD1, ANKRD11, AP1G1, ARHGEF7, ARID1A, ARMC6, ARSA, ASPM, ATIC, ATP6V0A1, BACC1, BIRC6, BORCS8, BPTF, BRAT1,
BRPF1, BTBD9, CACNA1G, CAD, CAMLG, CAND1, CCDC12, CCDC144A, CCDC144NL, CCDC51, CCS, CD2BP2, CDC42SE1, CDK12, CEACAM6, CEP152, CEP68, CHLSN, CIT, CMIP, CNBD2, COA3, COA6, COIL, COQ5,
COQ7, COX10, COX11, COX20, COX4I1, COX6A1, COX6B1, CPAMD8, CPAP, CTBP2, CTU1, CYB5R4, DDRGK1, DDX39B, DERL2, DHX30, DLD, DLG5, DMKN, DNMT1, DPF2, DPH1, DPH2, DPPA2, DPPA5,
DROSHA, EHMT1, ELAVL1, ELP4, ESCO2, EXOC2, FANCF, FBXW11, FCHO2, FDX1, FECH, FPGS, GADD45GIP1, GART, GAS2L2, GFM2, GFPT1, GGT1, GLRX3, GLS, GPATCH1, GPI, GTF2F1, GTF2H2, GTF3C3,
GTPBP10, HMBS, HNRNPUL2, IBA57, IDH3A, IGSF3, IPPK, IREB2, KCTD10, KIF18B, KRT17, KRTAP9-2, LCMT1, LCN10, LIAS, LIG1, LIG3, LIN54, LINC02875, LIPT1, LTB4R2, LTBP3, MATR3, MBNL1, MCAT,
MCRS1, MECR, MGAT1, MRM2, MRPL22, MRPL23, MRPL30, MRPL37, MRPL44, MRPL46, MRPL48, MRPL51, MRPS18C, MRPS28, MRPS30, MTERF4, MTRNR2L1, MXRA7, MYO15A, NAA40, NAMPT, NCOA4, NDUFA10, NDUFA5, NDUFAF7,
NDUFB2, NDUFB3, NDUFB7, NDUFB9, NDUFC2, NDUFS1, NDUFS8, NDUFV2, NEMF, NFE2L2, NFU1, NFYA, NIPAL2, NME6, NMNAT1, NOA1, NSRP1, NSUN4, NUP50, NUP58, NXT1, OGDH, OGFR, OPA1, OR2A1,
ORC2, OTX1, OVGP1, OXSM, PA2G4, PABIR1, PAICS, PALB2, PARN, PCYT2, PDE12, PFAS, PGLS, PGP, PIK3CA, PITRM1, PMM2, POLG, POLR2M, PPCDC, PPME1, PRODH, PRR7, PTAR1, PTCD1,
PTDSS1, PXN, PYURF, RAB10, RAB11FIP4, RAB7A, RAC3, RAD1, RANBP1, RBM18, RBM33, RBM34, RBM4, RFK, RHEB, RHPN1, RNASEH2A, RPIA, RPP25L, RPUSD3, RPUSD4, SAP130, SCAND1, SCO2, SCRT1,
SDHAF1, SFXN1, SIMC1, SLC25A19, SLC25A37, SLC2A1, SLC30A9, SLC33A1, SLC39A10, SLC3A2, SLC4A5, SLC4A7, SMARCA2, SMARCA5, SNAP29, SNRPA, SNRPB2, SP2, SPAG4, SPINT1, SREBF1, SSB, ST20, STAMBP, STN1,
STX4, STXBP3, SUCO, TAF12, TAF3, TAF6L, TBL1XR1, TBP, TEFM, TEPSIN, TFAP2C, TIMMDC1, TIPARP, TMEM127, TMEM69, TMEM82, TMEM97, TOX4, TPK1, TREML2, TRIT1, TRMT10C, TRMT6, TRMT61A, TRNP1,
TSSK3, TTC7A, TUBB4B, TWF1, UAP1, UBE2Z, UBIAD1, UCN, UFSP2, UMPS, UQCC1, UQCC2, UQCR10, USH1G, USP1, USP14, USP19, UTP6, UXS1, VPS16, WARS2, WASHC3, WDR48, WDR83OS, WDTC1,
XYLT2, YPEL1, ZC3H4, ZFP36L1, ZFR, ZNF133, ZNF593, ZNF622, ZNHIT1
